Organism: Rattus norvegicus
Source: Gene Ontology annotations
Aspect: cellular component
Evidence codes: ISO sequence orthology

Genes annotated directly (1):
- Arhgap19 (Rho GTPase activating protein 19): located in, ISO

GO term: equatorial cell cortex
The region of the cell cortex in a mitotically dividing cell that flanks the central spindle and corresponds to the site of actomyosin ring formation that results in cleavage furrow formation and ingression.
Identifier: GO:1990753
Parent terms: is a cell cortex region; part of cell division site
